Organism: Macaca mulatta
Source: Gene Ontology annotations
Aspect: cellular component
Evidence codes: IBA biological aspect of ancestor; IEA electronic annotation

Genes annotated directly (3):
- GNLY (granulysin): colocalizes with, IBA
- NKG7: is active in, IBA | located in, IEA
- RNF19B (ring finger protein 19B): is active in, IBA

Genes annotated directly: located in, IEA (7):
- CALR (calreticulin)
- GZMA (granzyme A)
- GZMB (granzyme B)
- PRF1 (perforin 1)
- SERPINB1 (serpin family B member 1)
- STXBP2 (syntaxin binding protein 2)
- TIAL1

Further genes annotated to more specific terms (2):
LAMP1 ARL8B

GO term: cytolytic granule
A specialized secretory lysosome that is present in cells with cytolytic capability such as cytotoxic T lymphocytes and natural killer cells. Cytolytic granules mediate the storage and regulated excretion of lytic molecules for killing of target cells.
Identifier: GO:0044194
Parent terms: is a lysosome
Child terms with annotated genes: cytolytic granule membrane (4)
